Organism: Homo sapiens
Source: GenCC gene-disease validity submissions

Genes (1):
- NANOS1 (nanos C2HC-type zinc finger 1): limited (unknown, Labcorp Genetics (formerly Invitae)) PMID:23315541 PMID:32155011

Disease: spermatogenic failure 12
Identifier: MONDO:0014172
